GO2000378 negative regulation of reactive oxygen species metabolic process
Homo sapiens, miEAA, miRWalk GO mature

microRNAs (21):
hsa-miR-19a-3p hsa-miR-34b-3p hsa-miR-221-3p hsa-miR-34a-5p hsa-miR-29c-3p hsa-let-7e-5p hsa-miR-320a-3p hsa-miR-101-3p hsa-miR-29b-3p hsa-miR-151a-3p hsa-miR-29a-3p hsa-miR-16-5p hsa-let-7b-5p hsa-miR-19b-3p hsa-miR-124-3p hsa-miR-34c-5p hsa-miR-149-5p hsa-miR-202-3p hsa-miR-103a-3p hsa-miR-98-5p hsa-miR-423-5p
